# renal phosphate ion absorption

Organism: Mus musculus
Source: Gene Ontology annotations
Aspect: biological process
Evidence codes: IEA electronic annotation; ISO sequence orthology; ISS sequence or structural similarity

A renal system process in which phosphate ions are taken up from the collecting ducts and proximal and distal loops of the nephron. In non-mammalian species, absorption may occur in related structures.

Genes annotated directly (2):
- Nherf1 (NHERF family PDZ scaffold protein 1): involved in, ISS; IEA; ISO
- Ctns (cystinosis, nephropathic): involved in, ISO

Identifier: GO:0097291
Synonyms: renal phosphate absorption
Parent terms: is a renal absorption
